Gene list: Autoimmune myocarditis
Species: Homo sapiens
Database: Enrichr library Rare Diseases AutoRIF Gene Lists
Set type: genes associated with a disease
Resource: https://amp.pharm.mssm.edu/geneshot/

Genes (125):
ABO, ACE, ACE2, ADIPOQ, ADRB1, ADRB2, ANG, APC, APCS, AVP, BAD, BAX, BCL2, BCL2L1, BCR, C3, C5, CA2, CASP3, CASP8, CCL11, CCL2, CCL3, CCL4, CCN2,
CCR1, CCR2, CCR5, CD14, CD1D, CD27, CD274, CD28, CD4, CD40, CD44, CD68, CD69, CD80, CD86, CIC, CIITA, CLMP, CLU, CR1, CRP, CTLA4, CXCL10, CYP11B2, EMB,
EPO, FAS, FGL2, FOXP3, GAL, GAN, GRP, HGF, HIF1A, HLA-A, HLA-B, HLA-DRB1, HMGB1, HP, ICAM1, ICOS, IFNA6, IKBKB, IL10, IL12A, IL13, IL17A, IL17C, IL18, IL21,
IL21R, IL23A, IL33, ISG15, KCNIP2, KIT, LCK, LGALS3, MAK, MAL, MIP, MMP2, MSC, MTOR, MYD88, MYH6, NOS2, NOX4, PDCD1, PROM1, PTGS2, PTPRC, RAG2, RELA, REN,
RHD, RORC, SCD, SEMA4A, SOCS1, SPP1, SRC, SSB, STAT3, STAT4, STAT6, TG, TGFB1, TLE5, TLR2, TLR3, TLR4, TLR7, TLR9, TNC, TNF, TPM3, TREX1, TRPM2, UBC
